Organism: Homo sapiens
Source: Enrichr library lncHUB lncRNA Co-Expression
Set type: genes whose expression correlates most with the named gene across public RNA-seq samples
Resource: https://amp.pharm.mssm.edu/lnchub/

Genes (100):
- NLGN2 (neuroligin 2)
- LUC7L (LUC7 like)
- PCDHGA7 (protocadherin gamma subfamily A, 7)
- LHFPL4 (LHFPL tetraspan subfamily member 4)
- PCDHGA3 (protocadherin gamma subfamily A, 3)
- CRMP1 (collapsin response mediator protein 1)
- PURG (purine rich element binding protein G)
- MORN4 (MORN repeat containing 4)
- NAP1L3 (nucleosome assembly protein 1 like 3)
- NRSN2 (neurensin 2)
- PCDHGA12 (protocadherin gamma subfamily A, 12)
- PCDHGA11 (protocadherin gamma subfamily A, 11)
- SRSF12 (serine and arginine rich splicing factor 12)
- GET1 (guided entry of tail-anchored proteins factor 1)
- TCEAL2 (transcription elongation factor A like 2)
- HABP4 (hyaluronan binding protein 4)
- NPIPA2 (nuclear pore complex interacting protein family member A2)
- PCDHGB3 (protocadherin gamma subfamily B, 3)
- TBKBP1 (TBK1 binding protein 1)
- GPR173 (G protein-coupled receptor 173)
- DPYSL4 (dihydropyrimidinase like 4)
- PCDHGA1 (protocadherin gamma subfamily A, 1)
- PCDHGB4 (protocadherin gamma subfamily B, 4)
- GAREM2 (GRB2 associated regulator of MAPK1 subtype 2)
- PCDHGA8 (protocadherin gamma subfamily A, 8)
- ATAT1 (alpha tubulin acetyltransferase 1)
- PWWP3A (PWWP domain containing 3A, DNA repair factor)
- POMT2 (protein O-mannosyltransferase 2)
- DLG4 (discs large MAGUK scaffold protein 4)
- NPIPA9 (nuclear pore complex interacting protein family member A9)
- LRRC4B (leucine rich repeat containing 4B)
- STMN3 (stathmin 3)
- PNMA1 (PNMA family member 1)
- POFUT2 (protein O-fucosyltransferase 2)
- APBA2 (amyloid beta precursor protein binding family A member 2)
- POU6F1 (POU class 6 homeobox 1)
- HSD11B1L (hydroxysteroid 11-beta dehydrogenase 1 like)
- PRKRIP1 (PRKR interacting protein 1)
- CDKL3 (cyclin dependent kinase like 3)
- DNAJC18 (DnaJ heat shock protein family (Hsp40) member C18)
- MAGED4 (MAGE family member D4)
- TMEM240 (transmembrane protein 240)
- CFAP410 (cilia and flagella associated protein 410)
- ZNF843 (zinc finger protein 843)
- NPIPA8 (nuclear pore complex interacting protein family member A8)
- BRD3OS (BRD3 opposite strand)
- ZNF428 (zinc finger protein 428)
- GPSM1 (G protein signaling modulator 1)
- PCDHGB1 (protocadherin gamma subfamily B, 1)
- PRR3 (proline rich 3)
- NEURL4 (neuralized E3 ubiquitin protein ligase 4)
- TCEA2 (transcription elongation factor A2)
- BRSK1 (BR serine/threonine kinase 1)
- EID2B (EP300 interacting inhibitor of differentiation 2B)
- GNL1 (G protein nucleolar 1)
- MAST1 (microtubule associated serine/threonine kinase 1)
- UBE2G2 (ubiquitin conjugating enzyme E2 G2)
- RILPL1 (Rab interacting lysosomal protein like 1)
- PRRT1 (proline rich transmembrane protein 1)
- PCDHGA4 (protocadherin gamma subfamily A, 4)
- SETD4 (SET domain containing 4)
- PCDHGA2 (protocadherin gamma subfamily A, 2)
- PCDHGA6 (protocadherin gamma subfamily A, 6)
- ATXN7L2 (ataxin 7 like 2)
- RUFY3 (RUN and FYVE domain containing 3)
- CLIP3 (CAP-Gly domain containing linker protein 3)
- MATCAP1 (microtubule associated tyrosine carboxypeptidase 1)
- HFM1 (helicase for meiosis 1)
- ZNF84 (zinc finger protein 84)
- ZNF821 (zinc finger protein 821)
- PNMA8A (PNMA family member 8A)
- ZNF853 (zinc finger protein 853)
- DDX25 (DEAD-box helicase 25)
- TRO (trophinin)
- CHST10 (carbohydrate sulfotransferase 10)
- PCDHGB5 (protocadherin gamma subfamily B, 5)
- SMIM45 (small integral membrane protein 45)
- FSD1 (fibronectin type III and SPRY domain containing 1)
- PDZD4 (PDZ domain containing 4)
- PCDHGA5 (protocadherin gamma subfamily A, 5)
- GDI1 (GDP dissociation inhibitor 1)
- PIP4K2B (phosphatidylinositol-5-phosphate 4-kinase type 2 beta)
- EFR3B (EFR3 homolog B)
- NRXN2 (neurexin 2)
- USP11 (ubiquitin specific peptidase 11)
- SRRM5 (serine/arginine repetitive matrix 5)
- KCTD2 (potassium channel tetramerization domain containing 2)
- APBB1 (amyloid beta precursor protein binding family B member 1)
- ARHGAP33 (Rho GTPase activating protein 33)
- MAGED4B (MAGE family member D4B)
- PIANP (PILR alpha associated neural protein)
- FUS (FUS DNA/RNA binding protein)
- TUBG2 (tubulin gamma 2)
- KIF3A (kinesin family member 3A)
- ZNF711 (ZFX family zinc finger ZNF711)
- CLCN6 (Cl-/H+ antiporter 6)
- NCAM1 (neural cell adhesion molecule 1)
- SV2A (synaptic vesicle glycoprotein 2A)
- SEPTIN3 (septin 3)
- GPR162 (G protein-coupled receptor 162)

Gene list: LINC00205
